Organism: Rattus norvegicus
Source: Rat Genome Database disease ontology annotations
Further genes annotated only to more specific terms: 8022
Evidence codes: IAGP association of genotype and phenotype; ISO sequence orthology

Genes annotated directly (117):
- Msh6 (mutS homolog 6): ISO from CTD PMID:10508506
- Erbb4 (erb-b2 receptor tyrosine kinase 4): ISO PMID:10537356
- Cdk2 (cyclin dependent kinase 2): disease progression, ISO PMID:17483252
- Srd5a2 (steroid 5 alpha-reductase 2): ISO from CTD PMID:23200943
- Pold1 (DNA polymerase delta 1, catalytic subunit): ISO from CTD PMID:23263490
- Abcc9 (ATP binding cassette subfamily C member 9): ISO from CTD PMID:23104009
- Egf (epidermal growth factor): severity, ISO PMID:25416211
- Tp73 (tumor protein p73): ISO PMID:16928264 | susceptibility, ISO PMID:15723718
- Trpv2 (transient receptor potential cation channel, subfamily V, member 2): ISO from CTD PMID:32751388
- Mir200c (microRNA 200c): ISO from CTD PMID:22569286
- Sult2b1 (sulfotransferase family 2B member 1): ISO from CTD PMID:25437045
- Ptgs2 (prostaglandin-endoperoxide synthase 2): disease progression, ISO PMID:18416056
- Cyp11a1 (cytochrome P450, family 11, subfamily a, polypeptide 1): ISO from CTD PMID:23200943
- Kras (KRAS proto-oncogene, GTPase): ISO PMID:19078924; ISO PMID:19960433
- Ezh2 (enhancer of zeste 2 polycomb repressive complex 2 subunit): ISO from CTD PMID:21903722
- Jazf1 (JAZF zinc finger 1): ISO from CTD PMID:18264096
- Cdkn2a (cyclin-dependent kinase inhibitor 2A): severity, ISO PMID:16837908
- Spop (speckle type BTB/POZ protein): ISO from CTD PMID:23104009
- Hdac2 (histone deacetylase 2): disease progression, ISO PMID:18714364
- Tp53 (tumor protein p53): ISO PMID:19078924; ISO from CTD PMID:7955072
- St14 (ST14 transmembrane serine protease matriptase): disease progression, ISO PMID:19443387
- Ercc2 (ERCC excision repair 2, TFIIH core complex helicase subunit): susceptibility, ISO PMID:26349749
- Myc (MYC proto-oncogene, bHLH transcription factor): ISO from CTD PMID:26656844
- Spink1 (serine peptidase inhibitor, Kazal type 1): ISO PMID:9891532
- Hdac1 (histone deacetylase 1): disease progression, ISO PMID:18714364
- Cdkn1c (cyclin-dependent kinase inhibitor 1C): ISO from CTD PMID:22064387
- Sema3f (semaphorin 3F): ISO from CTD PMID:21933904
- Cdkn1a (cyclin-dependent kinase inhibitor 1A): ISO PMID:16837908 | susceptibility, ISO PMID:15099969
- Msh3 (mutS homolog 3): ISO from CTD
- Hnf1b (HNF1 homeobox B): ISO from CTD PMID:39887605
- Mlh1 (mutL homolog 1): ISO PMID:19078924
- Pgr (progesterone receptor): ISO from CTD PMID:23200943
- Hsd17b2 (hydroxysteroid (17-beta) dehydrogenase 2): ISO from CTD PMID:23200943
- Akr1b10 (aldo-keto reductase family 1 member B10): ISO from CTD PMID:23146748
- Pik3ca (phosphatidylinositol-4,5-bisphosphate 3-kinase, catalytic subunit alpha): ISO PMID:19078924
- Cnr2 (cannabinoid receptor 2): ISO from CTD PMID:29805589
- Ccl2 (C-C motif chemokine ligand 2): ISO from CTD PMID:17380299
- Igf1r (insulin-like growth factor 1 receptor): ISO from CTD PMID:21442237
- Inha (inhibin subunit alpha): ISO PMID:15745937
- Sema3b (semaphorin 3B): ISO from CTD PMID:21933904
- Akr1c1 (aldo-keto reductase family 1, member C1): ISO from CTD PMID:16338060
- Met (MET proto-oncogene, receptor tyrosine kinase): IAGP PMID:11719459
- Sult1a1 (sulfotransferase family 1A member 1): ISO PMID:18318428
- Gsk3b (glycogen synthase kinase 3 beta): treatment, ISO PMID:23941783
- Birc5 (baculoviral IAP repeat-containing 5): ISO from CTD PMID:19363521
- Mapk3 (mitogen activated protein kinase 3): treatment, ISO PMID:24917306
- Nrip1 (nuclear receptor interacting protein 1): ISO from CTD PMID:27348297
- Hoxa10 (homeobox A10): ISO from CTD PMID:21670700
- Stat3 (signal transducer and activator of transcription 3): ISO PMID:17311011
- Map3k4 (mitogen activated protein kinase kinase kinase 4): ISO from CTD PMID:23104009
- Tert (telomerase reverse transcriptase): ISO PMID:11078809
- H19 (H19 imprinted maternally expressed transcript): severity, ISO PMID:15228427
- Esr2 (estrogen receptor 2): ISO from CTD PMID:25437045
- Fgfr2 (fibroblast growth factor receptor 2): ISO PMID:18552176; ISO from CTD PMID:21936542 | susceptibility, ISO PMID:18785201
- Flt1 (Fms related receptor tyrosine kinase 1): disease progression, ISO PMID:10831352 | severity, ISO PMID:12485477
- Six1 (SIX homeobox 1): ISO from CTD PMID:27259717
- Ogg1 (8-oxoguanine DNA glycosylase): ISO PMID:22271435
- Cdkn2a_v1: severity, ISO PMID:16837908
- Rnf43 (ring finger protein 43): ISO from CTD PMID:25344691
- Cdk4 (cyclin-dependent kinase 4): disease progression, ISO PMID:14648178
- Pten (phosphatase and tensin homolog): ISO from CTD PMID:12888921; ISO PMID:19078924; ISO PMID:9354433; 1 more | severity, ISO PMID:17317031
- Ep300 (EP300 lysine acetyltransferase): ISO from CTD PMID:23104009
- Zeb1 (zinc finger E-box binding homeobox 1): ISO from CTD PMID:18622689
- Dnmt1 (DNA methyltransferase 1): ISO PMID:15721400
- Rnf144b (ring finger protein 144B): ISO from CTD PMID:29724995
- Ncapg (non-SMC condensin I complex, subunit G): ISO from CTD PMID:34480403
- Rb1 (RB transcriptional corepressor 1): ISO PMID:14648178
- Nfe2l2 (NFE2 like bZIP transcription factor 2): ISO from CTD PMID:20530669
- Vegfa (vascular endothelial growth factor A): ISO from CTD PMID:17380299
- Igfbp3 (insulin-like growth factor binding protein 3): ISO PMID:15159305
- Kdr (kinase insert domain receptor): ISO PMID:12485477 | disease progression, ISO PMID:11745191
- Ctnnb1 (catenin beta 1): ISO PMID:17349568; ISO PMID:19078924 | disease progression, ISO PMID:16803534
- Ctnna1 (catenin alpha 1): disease progression, ISO PMID:16803534
- Tspyl2 (TSPY-like 2): ISO from CTD PMID:23104009
- Cd44 (CD44 molecule): ISO PMID:16308159 | disease progression, ISO PMID:14658589
- Mthfr (methylenetetrahydrofolate reductase): ISO from CTD PMID:17301261
- Bcl2 (BCL2, apoptosis regulator): severity, ISO PMID:18386458
- Dcn (decorin): ISO from CTD PMID:16804899
- Suz12 (SUZ12 polycomb repressive complex 2 subunit): ISO from CTD PMID:18264096
- Dnmt3b (DNA methyltransferase 3 beta): ISO PMID:15721400
- Calb2 (calbindin 2): ISO PMID:18604736
- Cd46 (CD46 molecule): ISO PMID:10637067
- Star (steroidogenic acute regulatory protein): ISO from CTD PMID:23200943
- Cnr1 (cannabinoid receptor 1): ISO from CTD PMID:29805589
- Hoxa11 (homeobox A11): ISO from CTD PMID:16804899
- Apc (APC regulator of WNT signaling pathway): ISO PMID:24474556
- Amhr2 (anti-Mullerian hormone receptor type 2): ISO PMID:17988723
- Jag1 (jagged canonical Notch ligand 1): ISO PMID:18691378
- Trpv1 (transient receptor potential cation channel, subfamily V, member 1): ISO from CTD PMID:32751388
- Msh2 (mutS homolog 2): ISO PMID:11920468; ISO PMID:17925543
- Socs3 (suppressor of cytokine signaling 3): ISO from CTD PMID:16804899
- Mmp2 (matrix metallopeptidase 2): disease progression, ISO PMID:17009991
- Chd4 (chromodomain helicase DNA binding protein 4): ISO from CTD PMID:23104009
- Timp3 (TIMP metallopeptidase inhibitor 3): disease progression, ISO PMID:12798711
- Erbb3 (erb-b2 receptor tyrosine kinase 3): ISO PMID:10537356
- Chfr (checkpoint with forkhead and ring finger domains): ISO from CTD PMID:17143476
- Lnpep (leucyl and cystinyl aminopeptidase): ISO PMID:15491750
- Pawr (pro-apoptotic WT1 regulator): ISO from CTD PMID:15877079
- Arid1a (AT-rich interaction domain 1A): ISO from CTD PMID:23104009
- Fbxw7 (F-box and WD repeat domain containing 7): ISO from CTD PMID:23104009
- Akr1c3 (aldo-keto reductase family 1, member C3): ISO from CTD PMID:16338060
- Erbb2 (erb-b2 receptor tyrosine kinase 2): ISO PMID:19078924 | disease progression, ISO PMID:18202752 | severity, ISO PMID:17945336
- Cdkn1b (cyclin-dependent kinase inhibitor 1B): ISO PMID:15188025
- Ccnd1 (cyclin D1): ISO PMID:18306533; ISO from CTD PMID:29232554
- Srsf10 (serine and arginine rich splicing factor 10): ISO from CTD PMID:21072693
- Phb1 (prohibitin 1): ISO PMID:10421803
- Esr1 (estrogen receptor 1): ISO from CTD PMID:24185510
- Tnfsf10 (TNF superfamily member 10): ISO from CTD PMID:20071162
- Mlh3 (mutL homolog 3): ISO from CTD
- Akr1b1 (aldo-keto reductase family 1 member B1): ISO from CTD PMID:23146748
- Plxna3 (plexin A3): ISO from CTD PMID:21933904
- Lasp1 (LIM and SH3 protein 1): ISO from CTD PMID:28232485
- Cdkn2b (cyclin-dependent kinase inhibitor 2B): ISO PMID:23361049
- Cdh1 (cadherin 1): ISO from CTD PMID:8075649
- Fhit (fragile histidine triad diadenosine triphosphatase): ISO PMID:10873085
- Pik3cb (phosphatidylinositol-4,5-bisphosphate 3-kinase, catalytic subunit beta): ISO PMID:17427168
- Skp2 (S-phase kinase associated protein 2): ISO PMID:15220466

Shown not to apply (2):
- Ogg1 : no association, ISO PMID:22544315
- Sult1a1 : no association, ISO PMID:18497059

Disease: Endometrial Neoplasms
Tumors or cancer of ENDOMETRIUM, the mucous lining of the UTERUS. These neoplasms can be benign or malignant. Their classification and grading are based on the various cell types and the percent of undifferentiated cells.
Identifier: DOID:9007715
Synonyms: Endometrial Neoplasm; neoplasm of endometrium; tumor of endometrium
Parent terms: is a endometrial disease; is a Uterine Neoplasms
Child terms with annotated genes: endometrial cancer (8106); endometrial stromal tumor (1); Endometrial Intraepithelial Neoplasia (1)
